# hyperglycemia

Organism: Homo sapiens
Source: Alliance of Genome Resources disease annotations
Evidence codes: IAGP association of genotype and phenotype; IDA direct assay; IEA electronic annotation; IEP expression pattern; IMP mutant phenotype

Abnormally high BLOOD GLUCOSE level.

Associated genes (61):
- ADA (adenosine deaminase): marker via orthology, IEA based on Ada (Rno)
- ADIPOR1 (adiponectin receptor 1): marker via orthology, IEA based on Adipor1 (Rno)
- ADRB1 (adrenoceptor beta 1): marker via orthology, IEA based on Adrb1 (Rno)
- AKR1B1 (aldo-keto reductase family 1 member B): marker via orthology, IEA based on Akr1b1 (Rno)
- AVP (arginine vasopressin): implicated via orthology, IEA based on Avp (Rno)
- CBL (Cbl proto-oncogene): marker via orthology, IEA based on Cbl (Rno)
- CCL11 (C-C motif chemokine ligand 11): marker, IEP PMID:20841614 | implicated, IDA PMID:23893332
- CNTF (ciliary neurotrophic factor): marker via orthology, IEA based on Cntf (Rno)
- CYCS (cytochrome c, somatic): implicated via orthology, IEA based on CYC1 (Sce)
- CYP11A1 (cytochrome P450 family 11 subfamily A member 1): marker via orthology, IEA based on Cyp11a1 (Rno)
- CYP2C9 (cytochrome P450 family 2 subfamily C member 9): implicated, IAGP PMID:17597710
- DOCK8 (dedicator of cytokinesis 8): implicated via orthology, IEA based on Dock8 (Rno)
- DRD1 (dopamine receptor D1): marker via orthology, IEA based on Drd1 (Rno)
- EPAS1 (endothelial PAS domain protein 1): marker via orthology, IEA based on Epas1 (Rno)
- F2 (coagulation factor II, thrombin): marker, IEP PMID:18487475
- F7 (coagulation factor VII): marker, IEP PMID:3240844
- GCK (glucokinase): implicated via orthology, IEA based on GLK1 (Sce)
- GIP (gastric inhibitory polypeptide): marker, IEP PMID:19174495
- GIPR (gastric inhibitory polypeptide receptor): marker via orthology, IEA based on Gipr (Rno)
- GLP1R (glucagon like peptide 1 receptor): implicated via orthology, IEA based on Glp1r (Rno)
- GLRX5 (glutaredoxin 5): implicated, IAGP
- GPX1 (glutathione peroxidase 1): implicated, IMP PMID:19819955
- GRK2 (G protein-coupled receptor kinase 2): implicated via orthology, IEA based on Grk2 (Rno)
- HCRT (hypocretin neuropeptide precursor): marker via orthology, IEA based on Hcrt (Rno)
- HCRTR2 (hypocretin receptor 2): marker via orthology, IEA based on Hcrtr2 (Rno)
- HK1 (hexokinase 1): implicated via orthology, IEA based on GLK1 (Sce)
- HK2 (hexokinase 2): implicated via orthology, IEA based on GLK1 (Sce)
- HK3 (hexokinase 3): implicated via orthology, IEA based on GLK1 (Sce)
- HKDC1 (hexokinase domain containing 1): implicated via orthology, IEA based on GLK1 (Sce)
- HP (haptoglobin): implicated, IDA PMID:3690840
- HRH3 (histamine receptor H3): implicated via orthology, IEA based on Hrh3 (Rno)
- HSPD1 (heat shock protein family D (Hsp60) member 1): marker via orthology, IEA based on Hspd1 (Rno)
- HSPG2 (heparan sulfate proteoglycan 2): marker, IEP PMID:15056491
- HTR2A (5-hydroxytryptamine receptor 2A): implicated via orthology, IEA based on Htr2a (Rno)
- ICAM1 (intercellular adhesion molecule 1): marker via orthology, IEA based on Icam1 (Rno)
- IL1A (interleukin 1 alpha): marker, IEP PMID:18211631
- IL1B (interleukin 1 beta): marker via orthology, IEA based on Il1b (Rno)
- IL1RN (interleukin 1 receptor antagonist): marker, IEP PMID:12679866
- IL6 (interleukin 6): marker, IEP PMID:18608123 | implicated, IAGP PMID:18752089
- ITGAM (integrin subunit alpha M): marker, IEP PMID:23686079
- ITGAV (integrin subunit alpha V): marker, IEP PMID:11848444
- LDHA (lactate dehydrogenase A): marker via orthology, IEA based on Ldha (Rno)
- LEPR (leptin receptor): implicated via orthology, IEA based on Lepr (Rno)
- MDH2 (malate dehydrogenase 2): implicated via orthology, IEA based on mdh-2 (Cel)
- MMP9 (matrix metallopeptidase 9): marker via orthology, IEA based on Mmp9 (Rno)
- NEUROD1 (neuronal differentiation 1): implicated, IAGP PMID:18811724
- PCSK1 (proprotein convertase subtilisin/kexin type 1): marker via orthology, IEA based on Pcsk1 (Rno)
- PDX1 (pancreatic and duodenal homeobox 1): implicated via orthology, IEA based on pdx1 (Dre) | implicated, IMP PMID:17131142 | marker via orthology, IEA based on Pdx1 (Rno)
- PKLR (pyruvate kinase L/R): marker via orthology, IEA based on Pklr (Rno)
- PLA2G4A (phospholipase A2 group IVA): implicated via orthology, IEA based on Pla2g4a (Rno)
- PON1 (paraoxonase 1): implicated, IDA PMID:23267397
- PPARGC1A (PPARG coactivator 1 alpha): marker via orthology, IEA based on Ppargc1a (Rno)
- PRKCB (protein kinase C beta): implicated via orthology, IEA based on Prkcb (Rno)
- PRKCZ (protein kinase C zeta): implicated via orthology, IEA based on Prkcz (Rno)
- PRNP (prion protein (Kanno blood group)): implicated via orthology, IEA based on Prnp (Rno)
- PTCH1 (patched 1): marker, IEP PMID:16804411
- SBF1 (SET binding factor 1): implicated via orthology, IEA based on Sbf1 (Rno)
- SDC1 (syndecan 1): marker, IEP PMID:16810465
- SOD1 (superoxide dismutase 1): implicated, IMP PMID:17272778
- TF (transferrin): implicated, IAGP PMID:16936158
- TSHB (thyroid stimulating hormone subunit beta): marker, IEP PMID:7956715

Further genes annotated to more specific terms (14):
- COQ2 (coenzyme Q2, polyprenyltransferase)
- PRDX3 (peroxiredoxin 3)
- PLEKHS1 (pleckstrin homology domain containing S1)
- SLC27A1 (solute carrier family 27 member 1)
- WFS1 (wolframin ER transmembrane glycoprotein)
- ADIPOR2 (adiponectin receptor 2)
- PLAC8 (placenta associated 8)
- HNF1A (HNF1 homeobox A)
- HLA-DQA1 (major histocompatibility complex, class II, DQ alpha 1)
- APOC3 (apolipoprotein C3)
- NEUROG3 (neurogenin 3)
- LEP (leptin)
- CCL5 (C-C motif chemokine ligand 5)
- PAX6 (paired box 6)

Identifier: DOID:4195
Synonyms: Hyperglycemias; Postprandial Hyperglycemia; Postprandial Hyperglycemias
Parent terms: is a glucose metabolism disease
Child terms with annotated genes: glucose intolerance (18)
